Set: 12393520-Table1
Species: Homo sapiens
Database: Harmonizome dataset GeneSigDB Published Gene Signatures
Study: PMID:12393520
Link: http://genesigdb.org/genesigdb/signaturedetail.jsp?signatureId=12393520-Table1
Set type: PubMedID
Association: gene-PubMedID associations by PubMedID of publication reporting gene signature
Measurement: association by data aggregation

Genes (23):
- CD83 (CD83 molecule)
- STAT6 (signal transducer and activator of transcription 6)
- CXCR5 (C-X-C motif chemokine receptor 5)
- XBP1 (X-box binding protein 1)
- CD63 (CD63 molecule)
- CD27 (CD27 molecule)
- CD38 (CD38 molecule)
- BCL2A1 (BCL2 related protein A1)
- CR2 (complement C3d receptor 2)
- CD52 (CD52 molecule)
- BCL6 (BCL6 transcription repressor)
- MYC (MYC proto-oncogene, bHLH transcription factor)
- MS4A1 (membrane spanning 4-domains A1)
- CD22 (CD22 molecule)
- IRF4 (interferon regulatory factor 4)
- CD79B (CD79b molecule)
- PTPRC (protein tyrosine phosphatase receptor type C)
- BLK (BLK proto-oncogene, Src family tyrosine kinase)
- CXCR4 (C-X-C motif chemokine receptor 4)
- CD72 (CD72 molecule)
- CD19 (CD19 molecule)
- SDC1 (syndecan 1)
- CIITA (class II major histocompatibility complex transactivator)
